Organism: Danio rerio
Source: Gene Ontology annotations
Aspect: cellular component
Evidence codes: IEA electronic annotation

Genes annotated directly (1):
- lin52 (lin-52 DREAM MuvB core complex component): part of, IEA

GO term: DRM complex
A transcriptional repressor complex that contains the lin-9, lin-35, lin-37, lin-52, lin-53, lin-5is involved in 4-, dpl-1 and efl-1 proteins, and is involved in cell fate specification.
Identifier: GO:0070176
Synonyms: DP/Rb/MuvB
Parent terms: is a RNA polymerase II transcription repressor complex
